Organism: Homo sapiens
Source: ChIP-Atlas target genes
Method: ChIP-seq peaks within 1 kb of the transcription start site, averaged over public experiments; at most 1,000 genes are listed

Genes ranked by mean peak score (1000):
C19orf53, FEM1A, PES1, CALR3, C19orf44, CTDP1, ZDHHC14, CHMP4B, PPRC1, PHF12, PAFAH2, ZNF155, IFRD2, PRCC, ZNF226, VCPIP1, C8orf44-SGK3, FBXW11, ST3GAL2, AP2S1, ZNF444, DGCR8, MRPL24, ZNF337, ZNF225,
PEMT, CRTC2, BOD1, SIRT2, NFKBIB, BANP, STAU1, RPGRIP1L, FTO, ZNF527, C12orf43, MMACHC, CCDC163, INVS, ERP44, MICOS13, HSD11B1L, KBTBD6, CALCOCO1, UCKL1, MPI, WBP2, SETMAR, TFPT, PRPF31,
ZSWIM9, LIG1, RANGAP1, ZNF230, LTA4H, SKP2, LMBRD2, DESI2, TBX6, DNM1L, INTS9, HMBOX1, UBR2, DDX23, NUDT13, CCDC146, RPS26, ZNF221, BIRC5, TMEM186, PMM2, NPRL2, CYB561D2, ATP5PO, DUS3L,
TMEM115, UFD1, CDC45, BTRC, ELOC, WDR87, SIPA1L3, NTAN1, GSPT1, RAB5C, WNK1, CAPN10, LUC7L, ZNF233, SMARCAL1, THOC6, HCFC1R1, GTF2H4, ZNF224, LARS1, HSPH1, ZNF223, TOMM40, SUFU, ACTR1A,
VPS50, HEPACAM2, SLC35B4, CLEC16A, ATP5MF-PTCD1, ATP5MF, USP48, SRP68, THRAP3, TCEA2, CTU1, METTL26, BUB3, CASC3, ZNF420, PNPLA6, DFFA, ZNF140, ZNF284, TMTC3, CEP290, SCAF1, ZNF428, GPR137, DNAJC18,
NUDCD1, RABAC1, VAMP7, PA2G4, SMPD3, PANK4, TSC2, NTHL1, TM9SF4, SDCCAG8, CEP170, HIRIP3, TIMM21, FBXO15, FBXL19, INPP5B, STK25, TARBP2, KBTBD7, CAPN15, TSNAXIP1, RANBP10, PHF13, ZNF227, ABCF2,
POLK, CERT1, TMEM59, VKORC1, WDPCP, MDH1, FTL, CCDC117, GSK3A, SLC4A2, CDK5, TIAL1, LZTR1, ZNF570, ZNF569, ZNF573, RALGAPA2, LIN37, MRPS16, PHB1, MRTO4, EMC1, ATG4C, TMEM259, MED11,
LETM1, ZFYVE19, DNAJC17, UBQLN4, LAMTOR2, MED15, ZNF181, LGMN, RALBP1, ZCCHC8, ZNF37A, TFEB, ZNF749, SMIM13, UNK, ASXL1, TRAPPC3, IFT70A, RIC8B, SCNM1, LYSMD1, CEP162, ZNF565, ZNF146, ZFYVE1,
KMT2B, CIC, FTSJ1, SNX17, EIF2B4, UBE2V1, AHCYL2, FASTKD1, ZNF331, ZNF133, SYMPK, FOXA3, ZNF667, VIPAS39, AHSA1, TNFAIP1, IFT20, ARMC5, ZNF500, BORCS7, ZNF595, ATP5F1D, RPTOR, ZNF56P, ZSCAN22,
RPL18A, NMT1, DCAKD, SIRT4, VEZT, FGD6, ADSS2, ORMDL3, DNAJA3, NDUFA2, IK, DGAT1, TTC13, COA3, CNTD1, RBL1, IFRD1, FAM185A, C1orf159, DYNC1I2, NOP14, GRK4, PDE6D, COPS7B, TRAF7,
SYT5, RPL15, NKIRAS1, CHCHD3, PCM1, DYNC2LI1, PPP1R12B, CLPB, BET1, ZGPAT, ARFRP1, KAT7, CNPY2, CIAO2A, BUB1B, DSTYK, TOE1, MUTYH, ZNF546, HIKESHI, RBM6, DDX41, ZNF829, ZNF568, FIS1,
L3MBTL2, SESN1, CEP57L1, ADO, BOLA1, MAF1, PSMC4, ING3, RAD52, COX7C, EIF3D, ZNF383, RAB29, ZNF283, AKIRIN2, WDFY2, SERBP1, ZSWIM8, JARID2, EIF2S2, SLC25A19, PROSER3, XTBD1, GSTA4, ZNF354B,
CNIH4, TMEM160, SEC11C, NUTF2, CENPT, SCAMP3, SNRPD3, GUCD1, AMMECR1L, ZNF169, NUP153, ZC3H11A, SNAPC3, IFTAP, ZNF302, SF3B5, ZNF200, HACD2, NEDD8-MDP1, NEDD8, GMPR2, ZNF26, NUTM2E, ZNF571, ZNF540,
RPS6KB2, CCDC90B, IPO13, PARP2, ERAL1, ZNF605, ZMAT5, UQCR10, SRCAP, LOC730183, ZNF354C, ZNF234, TTC33, TIMM22, ACP6, GID4, ATPAF2, SRRM2, RAB3C, ALG14, ZNF286A, JOSD2, SLC39A7, RXRB, CNOT1,
FAM168A, CEP128, TOR2A, WDTC1, TRAK2, STRADB, TRPC4AP, PANK3, ZFP14, PRAF2, ESPL1, DNM2, ZNF24, TIMM13, TMEM258, FEN1, DDX49, COPE, TMEM245, THYN1, ACAD8, GEMIN6, PPP1R12C, GATB, ZNF567,
QTRT2, MXI1, CCDC191, NRDE2, ZNF529, TOP3A, SMCR8, PSMD3, MYL6B, TSSC4, UQCC4, AP5S1, EXO1, MRPS11, MRPL46, CSDE1, TCP1, MRPL18, UCHL5, RO60, NOP16, HIGD2A, KDM1A, AURKAIP1, HBP1,
MEN1, SUGP1, MAU2, ZFYVE28, CFAP99, ZNF790, NDUFB2, IFT70B, TTC1, RPLP2, CAND1, ZNF189, MRPL50, WASF1, CDC40, ZCCHC4, UTP11, RPS13, ZNF473, VRK3, SCAMP4, ADAT3, OSCAR, NDUFA3, TMEM43,
CHCHD4, FDPS, ZNF566, DNAJB12, ZSCAN32, ZNF174, BCORL1, ZFP28, RTTN, ZNF691, ZUP1, FBXO9, MGRN1, RTEL1, ZNF260, RPIA, UQCRC2, SOX6, C11orf58, ZNF850, NOS3, TCEAL1, SUCO, WRNIP1, DPM3,
NCLN, HTRA2, ZNF112, CNOT4, ZNF417, KANSL1, CDC6, RPP40, ZW10, SLC7A6OS, PRMT7, MEA1, KLHDC3, CHCHD6, WDR81, ZNF449, RFX1, CEP97, SLC37A3, AFG1L, FBXO46, CBX1, USP35, KCTD21, THTPA,
FYCO1, EDEM2, CDK8, ZBTB8B, RAB1A, CLP1, ENTREP3, PHF23, ZBTB17, SUGT1, FOXO3B, SLC38A9, WDR46, PFDN6, GDAP1, TAOK1, SNX27, ZNF875, HSPA13, KAT2A, SH2D6, MRPL45, ARPP19, PTCD3, POLR1A,
GABPA, ATP5PF, ALG10B, C1orf174, ABRAXAS2, ARMH3, TMEM208, MTM1, FBXL9P, WTAP, SOD2, RAB30, GPKOW, UFSP2, CLDN12, ANXA4, AAK1, CANT1, ZNF343, TXLNG, DNAJC28, ZNF436, CWC22, FBXO48, APLF,
ZNF354A, N4BP2L2, AIRIM, ZNF45, ELP6, SNX16, BRMS1L, TSNAX, DNAJC16, SMIM30, ZFP82, TRIP11, ZFP91, LPXN, TSACC, CCT3, GPR108, ABCB8, TMEM127, CIAO1, PPP1R8, MTF2, ENOX2, JTB, UBQLN1,
UBAP2, ZNF554, THOC3, MARS1, ARHGAP9, RPP30, RPL7, RDH10, RPS28, NDUFA7, CCT8, HMGCL, PRKCI, KRR1, RPL23A, DDX47, VRK1, RNASEH2C, DR1, PRPF4, CDC26, POLDIP3, FCSK, TRMT1L, SWT1,
CA11, MITF, ZNF599, DERL1, YWHAG, AP2M1, RPS3, UBXN8, SEM1, DNAAF3, CCDC77, PIGU, TDG, ARL6IP1, LMAN2, MRPL54, APBA3, UBAC1, SERTAD3, SNX3, RPL32, CACNG7, VPS41, ACADVL, POLR1B,
HACE1, CFL1, SERPINI1, PDCD10, ITPR1, ARL6, MAD2L1BP, GTPBP2, ABLIM2, ZNF862, TPGS1, SLC35A1, SRSF11, EXO5, ZNF628, TMEM109, CRCP, NDUFAB1, RBBP9, ZNF624, PGM2L1, ZNF235, CSRNP2, TXNDC9, EIF5B,
DARS2, CENPL, MED27, UBXN4, NICN1, SLF2, FAM193A, LSM10, EIF3CL, EIF3C, PEX26, KIF20A, BRD8, PNKD, AAMP, ANGEL2, VPS53, FAM222A, MAP3K10, RC3H2, PDIA5, FNTB, SHPK, CTNS, SYT3,
SNX5, MGME1, SSR2, NCOA3, SYNGR4, ZNF148, LCORL, COMMD9, THAP12, GVQW3, CHD1, MARCHF5, CPEB3, VAPA, MRPL20, EHMT2, C2, EMSY, MAMSTR, M6PR, KLRG1, HCFC2, GLT8D2, SPEF1, CLDND1,
RPL22, EIF5, TMEM102, DYNLL1, RPS15A, HEXIM2, RAB1B, PSMD10, ATG4A, PSMA2, MRPL32, ZSCAN5A, ZNF345, UBE2D1, ZNF425, ZNF398, TMEM69, GPBP1L1, WRAP53, TP53, FAM53C, CDC25C, CC2D1A, BRME1, ZNF773,
USP31, HSP90B1, C19orf81, CCDC174, ZNF212, ZNFX1, NDUFAF5, ESF1, CLINT1, CRNKL1, CFAP61, AKAP8, MFAP1, TMEM161A, MED24, ZNF229, AHCY, MRPL12, B3GALNT2, ZCWPW2, AZI2, REXO2, SPC25, CEP350, GALM,
STX4, HEXIM1, RAD50, RBM25, TKFC, DDB1, THAP11, GALK2, COPS2, ZNF277, ZNF274, DOCK4, ZNF583, WDR59, ZNF780A, SLC38A7, MVB12A, COQ10A, ALG10, CC2D2B, TBC1D23, SLC3A2, POLE3, C9orf43, PEAK1,
HMG20A, DHX33, NAPB, WAPL, DIMT1, NUP205, GINS3, SEL1L, PRMT6, STAM, TATDN3, NSL1, NR1D1, ZSCAN20, EXOC6B, CAPNS1, GTF2I, ZNF268, RPAIN, NUP88, DTX2, TVP23C, SUCLG1, CLTC, CREBL2,
SLC29A2, TPD52L2, PHLPP1, FZR1, ZNF582, MRPL33, COQ8B, ZSCAN2, LUC7L2, FMC1-LUC7L2, FMC1, SLC33A2, GPT2, WRN, PURG, ZNF782, C2orf42, ZNF774, KATNAL1, DFFB, CEP104, ESCO2, TRUB1, C7orf25, ZNF584,
SDHB, DNAJC10, LIN9, GRWD1, SAC3D1, CCDC150, POGLUT2, NDUFA9, BIVM, AKAP3, KIAA1191, ZNF17, PABPC1, ZMYM6, NOL11, PPP1R3D, FAM217B, POLR2E, DDX50, MZF1, ZNF416, TRMT2A, RANBP1, PTRHD1, CENPO,
FAM234B, RNF121, LOC100133315, GART, IGSF9, XRN2, RPL31, ZNF211, ZNF32, TMED5, CCDC18, DPH2, TVP23B, PUM1, MAX, RDH14, MTR, BCKDK, YARS2, SNRNP70, UBA1, ZC3H10, TCTN1, NAXD, ZNF451,
LOC100421372, HSPA14, CDNF, KPNA3, TOGARAM1, RPS27A, KLHL28, CLHC1, ATP5MJ, BABAM1, NR6A1, PAF1, IZUMO1, XPOT, ZNF232, SRPRB, POMZP3, METTL8, DCAF17, C8orf76, HSCB, CHEK2, CCP110, ZNF256, ZFR,
HSBP1, ZNF461, USP15, RPL7A, MED22, TXNL1, ZSCAN18, RPL29, ZNF419, MRPS26, ST7L, CAPZA1, ACBD5, VASP, TPX2, R3HCC1L, SCRIB, SLC25A53, RNF220, CLPX, ZNF793, UBL7, DMAC1, ZNF587, CDC25A,
PSMD11, PSENEN, RALGAPB, PUS3, EXOC4, DDX25, PRORP, PPP2R3C, IQGAP3, LRWD1, ALKBH4, CARS1, ZNF891, ZNF10, TUFM, SH2B1, B4GALT5, TMEM267, VPS26C, RANBP3, ABCC5, ZNF8, SGF29, ATP5MC1, ZNF883,
NUMA1, LRTOMT, DNAAF8, ANKS3, GLRX5, ZNF485, GPANK1, CSNK2B, VMA12, POLDIP2, SPDYE14, SPDYE10, ZCWPW1, MEPCE, MIS12, DERL2, ARF4, SAP30, MRPL19, RAD51, MFN2, MCM3, LRRC45, CENPX, RARS2,
ORC3, HDAC8, DRC7, ETFDH, C4orf46, HDHD5, MATR3, DOP1A, STX16, ZNF780B, STARD10, PPP2R5B, PHACTR4, CCDC28A, BDP1, ZNF470, MED16, ZNF460, ZNF180, SMIM11B, SMIM11, BOD1L1, TMED9, SNRPE, PRKACA,
NEK11, DCTN2, ASTE1, ZNF613, ORC4, MBD5, SAMD12, RPL17-C18orf32, RPL17, TFAP4, AKT2, RNMT, MIMS1, TUBGCP3, CDK19, AMD1, UCK1, SUPT5H, XRRA1, SPCS2, HBS1L, RTL10, GNB1L, SF3B2, SRRT

Factor: ZNF76 (zinc finger protein 76)
